SEC61A2 (Homo sapiens): relations recorded in MSigDB transcription factor motif sets

SEC61A2 has its expression controlled by FOXO4; MAZ.